# PMC2440498__F1

Organism: Homo sapiens
Source: Harmonizome dataset PFOCR Pathway Figure Associations 2023
Set type: pathway

Signaling cascades initiated via TLR2- and TLR4-dependent activation (Pathway Figure Optical Character Recognition, )

Genes (9):
TRAF6, TLR2, TLR4, TLR1, MYD88, TBK1, IRF3, TIRAP, TLR6

Study: PMC2440498
Link: https://pfocr.wikipathways.org/figures/PMC2440498__F1.html
